# THAP5 (THAP domain containing 5)

Organism: Homo sapiens
Source: ChEA3 tissue library, heart
Content: genes co-expressed with the factor in samples of this tissue

Co-expressed genes (300):
TSNAX RBMXL1 DCUN1D4 UBA5 FNTA USPL1 SLC33A1 CILK1 ZNF440 ZNF100 FEM1B TMEM116 ZNF320 ZNF844 POC1B INIP TRIQK SS18L1 ZNF260 NPAT SANBR SPAST TIPRL PSMD12 ZMAT1
ALDH6A1 ZNF677 GFM2 TMEM68 ZBTB40 ZNF439 COMMD2 ZBTB18 PPP6C PURB TTC19 SECISBP2L HECA DCAF16 ASB7 ACAP2 CEP295 ZNF493 NUDT12 ORC4 FAM111A SGK3 BRAF RBL2 TAF8
GOLGA8N SMU1 RRP8 REL METTL2B TMEM150C MRE11 ZNF83 ABCA8 ST7L PTGR3 NFU1 NRDE2 CEP76 MRPL48 CEP135 ZNF585A TYW5 THADA TMEM106B ZNF544 TASOR ZNF253 NUDT19 DSTYK
COQ7 ZNF566 HERPUD2 APPL1 PRKD3 WDR12 TMEM170B THEM4 EED OXR1 RPAP2 TMED5 EYS FAM241A UGGT2 MYSM1 HIPK3 USP33 TRPM7 PRP4K ZNF486 ZNF542P AP1G1 SEPSECS UFL1
DENND1B ZBTB43 PLEKHH2 KIAA0232 ZNF181 ARL5A GIMAP2 RPS6KA5 GTF2H2 VIRMA ATR RP11-80H18.3 ATM NEIL3 PIK3CA RP11-484L7.2 ARL14EP PIAS2 MPHOSPH8 CEP63 MRPS23 KDM1B SLC35E3 SDCCAG8 NAAA
GALK2 MTMR9 EFCAB7 SOX6 FCHO2 NADK2 PEX13 ADARB1 ZNF652 VTI1A MANSC1 PTGES3L GCFC2 PLEKHF2 SPINK9 ARHGAP12 SETDB2 PJA2 FBXL3 WIPF1 TTI2 SP4 ZSWIM1 REXO1L1P ATP10B
SNX13 FPGT CLK4 CCDC125 SLC36A4 ZDHHC17 TRIM66 ANKRD36B SWT1 GFM1 OPA1 PLD6 NME6 IBTK ZNF615 VPS35 SLK LIN7A NTRK3 ZFYVE16 FAM161A HOMER1 MRI1 ATXN7 CASP10
DHODH ZNF724 PDIK1L PPP2R5C SNRNP48 TSPAN19 GCNT2 SLC25A40 ZBED8L NAV3 NT5DC3 TCAIM NAA30 MTBP ATE1 C9orf72 XIAP SLC51A FBXW2 ZNF33A TOMM70 SCAPER FCF1 RBAK FAM135A
SMCR8 NIBAN3 CAPN7 NDRG3 C12orf76 GSG1 COG5 GPR183 SGO2 LNX2 ABCD3 ADH4 CFAP418 LYSMD3 SLC38A11 NEK1 AP003068.18 FAM217B ZNF419 KMT2E KTN1 TRPV1 CASP8 ZNF765 ZC3H12C
ZBTB44 YIPF6 LRTOMT RAB33B MORC3 MAP3K2 FAM177A1 KIAA1143 FAABTP ZNF12 WAPL DUSP19 KHDC4 ALG11 RP11-386I23.1 P2RX3 MRPS30 ZNF556 RNF19A USP54 SEC14L6 TRMT13 ACBD7 AGL QRSL1
GNPDA2 ZYG11B ARHGAP5 SMAD5 GARRE1 PNPLA8 DYNC2LI1 KIF5B STAM2 UBR1 FASTKD2 ERGIC2 GALR1 FAM76A ARSK CCDC121 HEATR5A MEF2A TNFRSF9 CPNE3 MLH3 TUBE1 TTLL7 COA1 TAF9B
ZNF432 YOD1 GUF1 CEP41 PLEKHA2 RCOR3 SLC25A46 RIMKLBP2 ANKMY1 NR1D2 CNTN1 MROH8 RP11-526A4.1 PPP1CB AP5M1 FOXN2 CTNNA3 MICU3 PKN2 SDR42E1 MKLN1 EPC2 PLEKHD1 KLF12 RRP15
